Transcription factor: ELF3 (E74 like ETS transcription factor 3)
Species: Homo sapiens
Database: ChEA3 tissue library, prostate
Content: genes co-expressed with the factor in samples of this tissue

Co-expressed genes (300):
NECTIN4, ZNF750, DUOX2, KRT23, PTPRH, SDCBP2, TMPRSS4, HCG4B, FA2H, CLDN4, PRSS22, TPSP2, GRB7, PIK3IP1, DUOXA2, FOXI2, EPHX3, TGM5, B4GALNT3, RP11-314N13.10, MAP3K8, GABRR2, MUC20P1, APOL1, RNF39,
WFDC2, B3GNT8, ARRDC2, GRHL3, KRT16P3, CEACAM7, DUOXA1, DTX4, CAPN14, NR1D1, CLCA4, KRT13, AC011513.3, GRHL1, EPS8L1, AC069513.1, VGLL1, OVOL1, HLA-G, KRT4, DUSP5, MUC20, MYZAP, KRT17P1, DEFB1,
CYP2AB1P, HCG4P11, RHOV, TRIM31, CEACAM5, KRT78, CXCL17, PIM1, APOBEC3A, SMIM5, TTC9, CASP1P2, GARIN4, PPP1R15A, PGLYRP3, LIPH, AC015688.3, NCCRP1, CEACAM6, SCGB1A1, RASSF5, KRT17P2, TACSTD2, RHCG, ADM,
HAPLN3, MUC4, GCOM1, MXD1, HK2P1, HCAR3, RAB11FIP1, RAPGEFL1, DEDD2, CYP2A6, SLC25A47P1, AC234582.2, MYO5B, KRT19P1, GLRXP3, MUC21, SPRR3, SCGB3A1, CYP2B7P, RNF183, GGT6, SRPX2, ZBTB7C, HCG4P7, PADI1,
ALOX12, CH17-431G21.1, KRT16P1, SPRR2G, SMAD3, KPNA7, TJP3, NEURL3, RNASE7, VILL, HLA-H, TJP2, DUOX1, SMURF1, TGM7, PLEKHG6, SGPP2, C15orf62, GTF2IRD1, GPRC5A, TBC1D3D, PLAAT2, HCG4P8, AMN, GPX2,
SPNS2, SERPINB3, KRT16P2, CXCL16, MTCO1P40, ASS1, CDCA4P2, KLF4, HCG4P3, TRPV4, CYP4F12, MYH14, HES1, CRYBG2, RDH13, ADGRF1, IFNGR2, CYP4F11, DSG4, WHAMM, GABRP, IER5, TBC1D3C, DNAJC19P3, TNFAIP2,
BHLHE40, HSPA6, IFFO2, HLA-E, GBP2, LCN1P1, AKR1C1, SLC25A28, KLF5, BICDL2, B3GNT3, PDLIM4, CX3CL1, CEACAM1, CYP24A1, RIPK4, EEIG1, MTCO3P22, NOS2, DHRS9, PGCKA1, YPEL3, GABRE, CD7, MACC1,
AKR1C2, UBD, LOXL4, A4GALT, FOXN1, OR2I1, NDRG2, TMEM238L, S100P, GLUL, AQP3, ITPRIP, CCDC120, MAB21L4, IRAK2, AMPD3, ETS2, INPP1, TICAM1, FOXQ1, KCND1, SULT2B1, ARHGAP27, HSPA1B, UPK3BP1,
DENND2C, IRF2, INSYN1, RPL39P5, APOL2, BICD1P1, PLEKHA7, LPCAT4, RP13-104F24.3, ADAM8, GALNT5, SEMA3B, TAP1, EGR4, PLEKHM1, PRDM1, PISD, PNPLA2, IL7, BCL2, ECM1, PSTPIP2, GAREM1, TBC1D3E, LRRC8A,
GATA3, HS3ST6, FUT3, PLBD1, HCAR2, ETV6, KRTAP3-1, IST1, METRNL, RARRES1, NTN4, CSTB, MAP1LC3B2, ACHE, AC016708.2, CTD-2576F9.1, LAYN, ZDHHC13, SLC8B1, BATF2, CD40, CSF3, DHRS3, LGALS3, IFNAR2,
RELB, VSIG2, CCDC146, ZSWIM4, SECTM1, ABI1, BCL6, RP11-432N13.2, TMBIM1, CAPN8, C10orf55, CARD17P, TYMP, TEAD3, NPAS2, CWC25, TPCN1, KRT15, B3GNT7, STAT5A, CDKN1C, AC254560.1, GNA15, ACTG1P14, GJB4,
TRIP10, GADD45B, PPL, MMP7, LDAF1, ABTB2, GDPD3, TNFAIP3, KIAA0513, RELA, MAP3K9, PIK3C2B, NAV2, PABPC1P1, GRAMD2B, PIM3, LYPD3, BAIAP2L1, TBX6, C6orf132, LMO2, ZC3H12A, RP11-927P21.5, TIAM1, SUSD6
